PMC6859486-mmc2.xlsx-Fig S4A - GTPBP10-FLAG CoIP HEK-Gene Names Primary EPHA3
Homo sapiens, Enrichr library Rummagene kinases

Study: PMC6859486
Set type: gene sets mined from supplementary tables of open-access papers
Resource: https://rummagene.com/

Genes (458):
RPL39, TSR1, CAMSAP3, RCC1L, COX5B, HSPD1, NOLC1, HSPE1, SLC25A3, RPUSD4, MTDH, MRPL41, MRPL58, VIM, DLAT, HNRNPK, POLRMT, TOMM70, CHCHD1, APOBEC3G, MRPS31, TOP2A, RPS27, RPL27, VDAC1,
MRPS24, NAP1L1, RPS26, METTL17, MRPL57, MRPL22, RPS3A, MRPL55, YBX3, OAT, UBA52, EPB41, HNRNPC, FARP1, PABPC3, YWHAE, MRPL42, HNRNPA1L3, MRPL50, MAP1B, RRBP1, MRPL9, SUB1, CCT7, MRPL34,
ATP5IF1, MRPL12, SRP9, OGDH, HNRNPCL1, RPLP2, PRMT5, TCOF1, UQCRC2, HNRNPA1L2, NGRN, RPL23, RPS14, MRPS6, ATP5PB, RAE1, HNRNPA3, CMC1, TRMT10C, RPL18, RPL4, SNRPD2, RPL26L1, RBBP4, RPL28,
RPL21, CHCHD3, MRPS18A, PURA, UQCRHL, RPS16, PHB1, RPL8, MRPL28, FECH, RPS28, RPL37A, MRPL53, MRPS35, UQCRFS1, SRSF1, RPS13, HADHA, MTERF3, TOP1, MRPL52, HNRNPCL4, SPATA13, SRPK1, DDX5,
RPL12, HNRNPCL2, DLD, KIF11, RACK1, SHMT2, RPS8, MRPL14, PURB, SERBP1, RPS15, MRPS14, VDAC2, RPL14, RPS7, RPL34, RSL1D1, H2BC11, APOBEC3F, UPF3B, UQCRFS1P1, RPS5, NPM1, HNRNPUL1, PGAM5,
ROCK1, RBM10, HADHB, NDUFS3, CCT8, ATAD3B, MRPL54, OXA1L, DNAJC9, COX6C, SNRPB, YARS2, MRPL27, MRPS15, ABLIM1, YTHDC2, TRIM28, YBX1, HSPA8, RPL22, MRPS9, TEFM, FAM120A, HMGB1, RPL32,
PABPC1, STAU1, NUCLEOLIN, PTCD1, MRPS18C, MT-ATP8, HSPA1A, HNRNPA2B1, KGD4, DNAJA3, RPS17, CCDC137, COX6A1, STOML2, DDX28, HNRNPM, RPL31, MRPL32, SRSF3, EEF1B2, EEF1A1P5, RPLP1, RPLP0, UBTF, ATP5F1B,
C1QBP, RPL7, MTRFR, APOBEC3B, RPS25, MRPL17, ATP5PD, RPS18, MIEF1, TFAM, UQCRC1, ATP5F1E, EEF1G, DBT, RPS6, COX6B1, AK2, AIFM1, MRPL21, MRPS21, DHX9, MRPL44, RPS26P11, RPS20, COX4I1,
LETM1, NDUFS5, LLPH, TFB1M, MRPL19, CLPB, RPL35A, MTHFD2, MRM1, MRPL15, MRPL10, PDHX, LRP6, IMMT, H2AC8, GLUD2, COX5A, RPS21, PIP5K1A, FLNA, MRPL43, RPS9, SDHA, ACOT9, MTPAP,
RPS15A, SFXN1, SRSF6, RPL27A, APOBEC3H, GRPEL1, SLIRP, MRPL46, HPSE, EPB41L5, SPTBN1, GTPBP10, ATP1A1, MRPS7, RPS24, HNRNPA1, ILF3, RPS12, MRPS17, HNRNPU, TUFM, RPL3, MRPS22, NME4, MRPS5,
IRS4, PGRMC1, RPL5, RPL11, CDC5L, HSPA9, MRPL49, SRRM1, MRPL13, ATP5PO, NDUFB4, NDUFA13, MRPS16, RPS23, RPL23A, DNAJC19, ATP5PF, GRWD1, ATAD3C, HSPA5, UQCRB, NOA1, HNRNPL, MRPS23, RPL37AP8,
SPTAN1, NDUFS1, EEF2, LRRC59, RPS11, RASIP1, PABPC4, RPS29, PUSL1, G3BP1, RPSA2, RPL38, PA2G4, RPSA, SRSF9, MRPL39, TBC1D10B, MARK3, RPS27A, RBMX, MARCKS, EPB41L2, NNT, MYH9, DAP3,
TUBB, ATP5F1C, IGF2BP3, MRPS12, RPL6, RPLP0P6, PRKCSH, SYNCRIP, MYL6, HNRNPD, SNRPA, RPS3, SRSF2, STK38L, MRPL4, HAX1, MRPL1, CCDC86, RPL37, H1-0, MRPL16, MRPL11, MRPS26, RPL17, GRSF1,
SDHB, ATP5MGL, MRPS34, H1-10, EPB41L3, MRPS30, APOBEC3D, LRPPRC, RPS4X, HP1BP3, RPL19, MRPS2, TRUB2, ATP5F1EP2, RPS19, PRDX4, SUPT16H, CAVIN1, CCT5, MRPS27, SSBP1, FAM162A, MRPL3, MRPL51, MRPS33,
PTCD3, RPL30, RPL13, TIMM13, ATP5ME, MRPL30, MRPS11, HNRNPA0, NIPSNAP1, PDHB, MRPL47, RPL13A, H1-3, EIF4B, EEF1D, NDUFA5, BASP1, MALSU1, RPL29, RPL15, UQCRH, HSD17B10, ERAL1, ADAMTS1, ATP5F1D,
SRSF10, FAU, NIFK, MRPL37, MRPL38, CIRBP, TAB1, EBNA1BP2, TIMM50, HNRNPR, MTIF3, PDHA1, ATP5F1A, MRPS25, RPL7A, MRPS10, GLUD1, MRPL35, MRPS18B, CANX, H1-2, DHX30, PNPT1, RTTN, MRPL33,
MRPL2, RPL36, RPUSD3, NDUFAF2, RPL36A, MRPL18, H2AC4, WDR77, RPL24, ATP5MG, LONP1, BRIX1, PHB2, CALM1, SND1, HNRNPAB, H1-4, GADD45GIP1, MRPL45, RPS10, MRPL20, TOP1MT, AURKAIP1, MRPL48, MCAT,
MRPL23, PABPN1, ILF2, SNRPD1, IGF2BP2, TIMM10, RPL26, RPL18A, CKAP4, MRPL40, MRM3, ATAD3A, RPL10A, MRPL24, EEF1A1, SARS2, SRP14, RPS2, CCT2, LIN28B, CCDC124, ZC3HAV1, MTHFD1L, DDX21, NOP2,
SLC25A5, ACTG1, MRPS28, IGF2BP1, CCDC88C, LARP1, DLST, ERH
